probenecid
Homo sapiens, DSigDB

Evidence: text mining of abstracts

Genes named with it (20):
- ATP8A2 (ATPase phospholipid transporting 8A2): PMID 22771709, 23742824, 24048216, 23657251, 23802648, 24860098
- PRDX2 (peroxiredoxin 2): PMID 23589719, 23589719, 22640172, 20608841, 21167135, 24331420
- P2RY2 (purinergic receptor P2Y2): PMID 24434538, 24286344, 24671093, 22267745, 22640172, 22640172
- PANX1 (pannexin 1): PMID 22771709, 23742824, 23657251, 24860098, 24590064, 23700432
- ABCC5 (ATP binding cassette subfamily C member 5): PMID 23764893, 21505084, 19903828, 20080116, 21590775
- SLC22A8 (solute carrier family 22 member 8): PMID 23618840, 22389425, 22273603, 23129053, 24747579, 20460822
- ABCG2 (ATP binding cassette subfamily G member 2 (JR blood group)): PMID 21922333, 21787607, 20089784, 20089784, 23457060, 20519552
- WLS (Wnt ligand secretion mediator): PMID 21271607, 24199578, 21524191, 23945567, 21205825, 20080116
- ABCC4 (ATP binding cassette subfamily C member 4 (PEL blood group)): PMID 21922333, 23385799, 24080658, 21505084, 19903828, 21205825
- GJA1 (gap junction protein alpha 1): PMID 20881238, 20881238, 24434538, 20926783, 21228152, 21228152
- HK1 (hexokinase 1): PMID 23618840, 22273603, 24942862, 24747579, 20460822, 20508390
- ABCC2 (ATP binding cassette subfamily C member 2): PMID 23356851, 22161506, 21466809, 20089784, 20089784, 23558944
- ABCC3 (ATP binding cassette subfamily C member 3): PMID 20362568, 21636258, 24091240, 21271607, 22136805, 22104402
- SLC47A1 (solute carrier family 47 member 1): PMID 20519552, 20519552, 24487120, 21505084, 21505084, 20360303
- GCH1 (GTP cyclohydrolase 1): PMID 22138428, 23271419, 21839812, 20123001, 23069581
- TRPV2 (transient receptor potential cation channel subfamily V member 2): PMID 24322617, 22561103, 23203157, 24068829, 23453732, 24057349
- OAT (ornithine aminotransferase): PMID 23383255, 21505084, 21980933, 20302929, 21546538, 21524191
- XDH (xanthine dehydrogenase): PMID 23457380, 23006736, 22582566, 20617751, 22156509, 21812496
- NFKBIL1 (NFKB inhibitor like 1): PMID 20302929, 21524191, 21524191, 21589798, 24491572, 23008686
- CDT1 (chromatin licensing and DNA replication factor 1): PMID 19663561, 21466809, 22512036, 21636258, 21636258, 23474709
